Organism: Homo sapiens
Source: Harmonizome dataset NURSA Protein Complexes
Set type: protein complex
Association: protein-protein complex associations by identification of protein in complex recovered using IP-MS
Measurement: protein complex by immuno-precipitation followed by mass spectrometry

Genes (117):
PRDX1 UBR5 POLR1C CPSF6 DNAH7 SF3A1 BPGM EEF1A2 RBM39 TP53BP1 HRNR EIF2S1 RPS27A RPS28 HSPA8 POLR1A SMARCC1 NUDT21 SF3B1 SHANK1 NUP210L DDX17 NFYC LMNA LYNX1
ZC3H18 ACTB TPR KIF4A B3GLCT TUBB3 TOP2A RBMX HSPB1 HNRNPR FLG HSPA9 TUBB SNRNP200 HNRNPC SRRT RFC1 SPTAN1 ARG1 NT5C1B DMKN SF3A3 TCOF1 WWP2 HNRNPA1
POLR2E CPSF3 RBM15B CSTA RIF1 FABP5 FAM89A HNRNPM POLR1B TSPYL2 FLNB WIZ ANXA2 S100A7 SMARCA4 KIF4B CNGA3 HSPA1B GATAD2B TJP1 RPL13 POLR1G DSP HMBOX1 TNN
DDX21 NOLC1 BMS1 APOA1 ENO1 CDSN TJP2 GTF2IRD1 KHDRBS1 RACGAP1 KPNA2 CSPG4 FGA PLEC PRC1 MATR3 DSC3 SFPQ KIF23 MDC1 CPSF7 IGFBP3 CLTC DSG1 HNRNPU
EBNA1BP2 KIF9 FLNA BCAS2 RPL19 USP7 SPTBN1 CALML5 NPM1 NEB ZNF710 MKI67 FIP1L1 GAPDH HSPA5 SBSN PARP1

Gene list: CBC591 (KLHL13)
